Organism: Homo sapiens
Source: ChEA3 tissue library, muscle
Content: genes co-expressed with the factor in samples of this tissue

Co-expressed genes (300):
KLRD1, CCDC122, MIPOL1, KPNA5, FRK, ASTN2, CFAP69, KYNU, WDPCP, INTU, CCDC125, ZNF471, ASB3, FAM228B, TMEM212, ZNF519, HTN1, AL023806.1, ZNF670-ZNF695, PARP15, ORC4, FAM241A, ODF2L, BLOC1S6, FSIP2,
PCDHA4, CCDC169, RP11-536C10.3, TBC1D8B, TMEM45A, FTO, STK33, ANKRD36BP2, CFAP54, POTEC, TEX9, CYSLTR1, GALR1, SULT1B1, KIAA1328, SRD5A1, ATP9B, MORC4, MAB21L3, ZDHHC15, RPAP2, TRAPPC3L, CYB5R4, XRCC2, MTRFR,
CSMD3, EYS, IGFL4, NIBAN3, CCDC30, C4orf36, EFCAB6, SLFN12L, RP11-153M7.3, AC008072.1, UNC80, TCAF2, ZC3H11D, KCNV1, C4BPB, ACSM2A, LDHAL6CP, LCLAT1, FCRL5, NXNL2, RP11-749H20.3, EPPIN, EFCAB3, ADGRF1, SULT1C5P,
INO80C, IYD, REDIC1, WHAMMP2, OPHN1, HHLA1, ANKRD20A3P, ZKSCAN3, TPH2, TBC1D32, HLA-DQA1, CTD-2311M21.2, RDH16, OR11A1, SPEF2, TESPA1, SPATA6L, CLN5, ADAMTSL3, GRAMD4P3, SFT2D2, GSTO2, UTS2B, DCDC1, CYB5R5,
OLA1P3, AP002962.1, RP11-10O17.1, GNRHR2, NOPCHAP1, GLIPR1L2, CYP46A1, RP11-308D16.2, CDKL5, DELEC1, CYP3A5, HTN3, ADH4, SLCO1A2, RP11-241F15.3, RP11-74M13.4, CCDC144A, RASEF, SLC27A5, RP11-307A17.2, SLC9A4, C12orf76, ABHD12B, KIR3DX1, POU2AF1,
MOBP, RP11-455G16.1, SHC4, FBXO15, B4GALNT2, CLLU1, REXO1L1P, TOGARAM2, LRRK1, FAM221A, CNGB3, KIAA2012, NME7, FGF13, WTIP, FAM47E, PACRGL, SLC14A2, PPIAL4G, MGAT4C, ABCC13, IQCF3, DNAH7, FAM9B, UGT8,
PGBD2, CEP43, XKR9, SUCLG2P4, DYNAP, RP11-169L17.3, NPFFR1, PATE4, OPRM1, RP1-274L7.4, PLA2G4D, CALB1, ACSM2B, TCTN1, ARHGAP15, WHAMMP3, SKINT1L, ZNF480, DPY19L2P2, RP11-153I24.5, EFHC1, B3GAT1, ANKRD20A8P, ZNF37BP, NOS2P3,
SHISA9, PDE6A, APOL4, CCDC148, HTRA4, SLC22A25, ANXA13, PCSK5, C8orf34, ROCK1P1, MTCO1P1, RP11-341D18.2, ZNF493, KIF6, HELB, RFX4, GYG2P1, OR4A14P, FOXD4L5, KMO, GABRG3, RGSL1, AMER2, ZNF788P, ADGRG4,
SCML4, SCN1A, HRG, ACBD7, PDZD9, KSR2, TOPAZ1, SIGLEC8, LRTM3, ABCA13, FAM135B, ZNF72BP, GABRG1, OR7D2, GLB1L3, CTD-2554C21.2, ATXN3, CRYBB2P1, ATP10B, CPN2, LINC02898, PIWIL1, AC073065.3, EXD1, SCD5,
PRDM7, RP11-47I22.4, GRIN2B, ST8SIA3, CHIAP2, AC105342.1, GS1-54N10.1, SSTR2, USH2A, THUMPD1, TCP10L3, ITK, ERVW-1, PIK3C2G, ALG11, AC008565.1, ATP5MGL, SLC19A4P, MCF2L2, ARHGAP42P5, GABRR3, RP5-1000K24.2, RILPL2, UGT2A1, TDRD15,
SPTLC3, CDH7, RP11-526D8.7, HERC2P8, FBXO24, MGAT4D, DSG4, OR2H1, METTL21A, USP17L11, CA5A, ZNF562, RP11-407P18.1, AKR1B15, TMCO5A, HYDIN, MORC1, DLGAP2, SLC6A20, PLEKHD1, CDC27P1, XKR4, RAB6C-AS1, C1orf141, HERC2P5,
L2HGDH, RP11-124L9.2, MMS22L, ATP5F1AP10, NPAP1, ZNF355P, HSD17B2, MYT1L, RAD51AP2, DNTTIP2, ZNF793, MC2R, ADAM32, GOLGA6L22, RGS13, AC008132.13, BOD1L2, ST18, DDHD1, CECR7, VN2R3P, SSX6P, ZNF37A, NTRK3, GPR12

Transcription factor: ZSCAN30 (zinc finger and SCAN domain containing 30)
